Organism: Saccharomyces cerevisiae
Source: YeastEnrichr library GO Biological Process 2018
Set type: genes annotated to a Gene Ontology biological process

Genes (13):
ERG10, IDP3, EHD3, TES1, FOX2, PXP1, POX1, POT1, ANT1, ECI1, PEX11, MDH3, DCI1

Set: fatty acid oxidation (GO:0019395)
